# glycine dehydrogenase (decarboxylating) activity

Organism: Sus scrofa
Source: Gene Ontology annotations
Aspect: molecular function
Evidence codes: IBA biological aspect of ancestor; IEA electronic annotation

Catalysis of the reaction: N(6)-[(R)-lipoyl]-L-lysyl-[glycine-cleavage complex H protein] + glycine + H+ = N(6)-[(R)-S(8)-aminomethyldihydrolipoyl]-L-lysyl-[glycine-cleavage complex H protein] + CO2.

Genes annotated directly (1):
- GLDC (glycine decarboxylase): enables, IEA; IBA

Identifier: GO:0004375
Parent terms: is a oxidoreductase activity, acting on the CH-NH2 group of donors, disulfide as acceptor
